Van Den Bosch syndrome
Homo sapiens, Enrichr library Rare Diseases GeneRIF ARCHS4 Predictions

Set type: genes associated with a disease
Resource: https://www.ncbi.nlm.nih.gov/gene/about-generif

Genes (200):
ABTB1 ACSL1 ADAM8 ADCY7 ADGRE2 ADGRE3 ADGRE5 AKNA ALOX5 AOAH AP5B1 APBB1IP APOBEC3A APOBR AQP9 ARAP1 ARHGAP25 ARHGAP27 ARHGAP30 ARHGAP45 ARHGAP9 ARRB2 ATG16L2 BCL6 C5AR1
CCDC88B CCR1 CD300LB CD53 CDC42SE1 CEACAM3 CFP CHST15 CLEC4E CLEC7A CORO1A CPPED1 CR1 CSF2RB CSK CTSS CXCR1 CXCR2 CYBB CYTH1 CYTH4 DDX60L DENND3 DOCK2 DOCK8
DOK3 DPEP2 EFHD2 ELF4 EVI2B FCGR2C FCGR3A FGD2 FGL2 FGR FMNL1 FPR1 FPR2 GBP2 GCA GLT1D1 GMIP GPSM3 HCK HCLS1 HLA-A HLA-B HLA-C HLA-E HRH2
IGSF6 IL10RA IL17RA IL6R IRF1 IRF5 ITGAX JAML LAPTM5 LCP1 LCP2 LGALS9 LILRA1 LILRA2 LILRA6 LILRB1 LILRB2 LILRB3 LITAF LRRC25 LRRK2 LSP1 LYN MCL1 MEFV
MNDA MOB3A MPEG1 MX2 MXD1 MYD88 MYO1F MYO1G MYO9B NADK NAMPT NBEAL2 NCF1 NCF1B NCF1C NCF2 NCF4 NCKAP1L NFAM1 NIBAN1 NLRC4 NLRC5 NOD2 NPL OGFRL1
OSCAR P2RY13 PARP14 PIK3AP1 PIK3CD PIK3R5 PILRA PLBD1 PLCB2 PLEKHO2 PLXNC1 PPP1R18 PRKCD PROK2 PTAFR PTPN6 PTPRC PTPRJ RASGRP4 RASSF2 RASSF5 RELT RHOG RIN3 RIPOR2
RNF149 RPS6KA1 SAMHD1 SECTM1 SELPLG SIGLEC14 SIGLEC5 SIGLEC9 SIPA1 SIRPB1 SIRPB2 SLC11A1 SLC12A6 SLC15A3 SMAP2 SORL1 SPI1 SSH2 STAT6 STX11 STXBP2 TAP1 TBXAS1 TCIRG1 TFEB
THEMIS2 TLR1 TLR2 TLR4 TLR6 TLR8 TMEM154 TMEM71 TNFRSF10C TNFRSF14 TNFRSF1B TNIP1 TREM1 TREML2 TRIM22 TRIM25 TYMP UNC93B1 VASP VAV1 VNN2 VSIR WAS WIPF1 ZDHHC18
